# (R)-limonene synthase activity

Organism: Arabidopsis thaliana
Source: Gene Ontology annotations
Aspect: molecular function
Evidence codes: IDA direct assay

Catalysis of the reaction: geranyl diphosphate = (4R)-limonene + diphosphate.

Genes annotated directly (1):
- AT3G25810 (Terpenoid cyclases/Protein prenyltransferases superfamily protein): enables, IDA PMID:12566586

Identifier: GO:0034002
Parent terms: is a terpene synthase activity
